# guanine metabolic process (GO:0046098)

Organism: Mus musculus
Source: miEAA, GO Annotations indirect mature

microRNAs (10):
mmu-miR-188-3p, mmu-miR-1894-5p, mmu-miR-207, mmu-miR-290a-5p, mmu-miR-292a-5p, mmu-miR-3057-3p, mmu-miR-324-3p, mmu-miR-425-5p, mmu-miR-692, mmu-miR-712-5p
